ureter maturation
Mus musculus, Gene Ontology annotations

A developmental process, independent of morphogenetic (shape) change, that is required for the ureter to attain its fully functional state. The ureter is a muscular tube that transports urine from the kidney to the urinary bladder or from the Malpighian tubule to the hindgut.

Identifier: GO:0035799
Parent terms: is a animal organ maturation; part of ureter development
Aspect: biological process
Evidence codes: IMP mutant phenotype

Genes annotated directly (4):
- Pax2 (paired box 2): involved in, IMP PMID:17881463
- Ret (ret proto-oncogene): acts upstream of or within, IMP PMID:21521737
- Aldh1a2 (aldehyde dehydrogenase family 1, subfamily A2): acts upstream of or within, IMP PMID:21521737
- Gata3 (GATA binding protein 3): acts upstream of or within, IMP PMID:21521737
